Organism: Homo sapiens
Source: Comparative Toxicogenomics Database

Marker or mechanism genes (6):
- HSD17B4 (hydroxysteroid 17-beta dehydrogenase 4): PMID 16919904
- TSC1 (TSC complex subunit 1): PMID 18345974
- UPB1 (beta-ureidopropionase 1): PMID 18853477
- TSC2 (TSC complex subunit 2): PMID 18345974
- POMC (proopiomelanocortin): PMID 10908253, 11341487, 1324751, 1327015, 1656808
- CRH (corticotropin releasing hormone): PMID 11341487

Therapeutic target genes (1):
- POMC (proopiomelanocortin): PMID 10908253, 11341487, 1324751, 1327015, 1656808

Disease: Spasms, Infantile
Identifier: MESH:D013036
